Disease: Amyloidosis
Species: Homo sapiens
Database: Comparative Toxicogenomics Database
Identifier: MESH:D000686

Marker or mechanism genes (6):
- ACHE (acetylcholinesterase (Yt blood group)): PMID 23047022
- APOE (apolipoprotein E): PMID 15993987
- APP (amyloid beta precursor protein): PMID 23541064
- PSEN1 (presenilin 1): PMID 23541064
- TTR (transthyretin): PMID 25595224
- ZDHHC13 (zDHHC palmitoyltransferase 13): PMID 20548961
